taste bud
Danio rerio, ZFIN single-gene phenotypes, by affected structure or process

Pear or onion-shaped intraepithelial sensory endorgans. They sit on a small dermal papilla and consist of modified epithelial cells of different types.  The taste buds are located in the mouth, in the oropharyngeal cavity, on the head and on the  barbels.  They are innervated by either the facial (VII), the glossopharyngeal (IX), or the vagal (X) cranial nerve.

Identifier: ZFA:0001074
Synonyms: taste buds
Parent terms: is a multi-tissue structure; part of gustatory system
Aspect: zebrafish anatomy

Genes whose perturbation gives this phenotype (2):
- mib1 (MIB E3 ubiquitin protein ligase 1): (physical quality) mib1<ta52b/ta52b> ZDB-PUB-110803-16
- ascl1a (achaete-scute family bHLH transcription factor 1a): (physical quality) ascl1a<t25215/t25215> ZDB-PUB-110803-16
